Organism: Homo sapiens
Source: Harmonizome dataset TISSUES Experimental Tissue Protein Expression Evidence Scores
Set type: tissue
Association: protein-tissue associations by integrating evidence from experimental studies
Measurement: association by data aggregation

Genes (1325):
ITGA3 CFB CALM3 DENND2B ENO1 MCL1 MRGPRF HLA-B GDI2 TUBA1B EEF1A1 CCNI2 PAM RFPL4A CD24 RPL7A ITGB1 IGF2 SOD2 LMOD1 WDR6 PGK1 EEF1G RPL4 RPL3
RACK1 FTH1 PSMD3 TUBB IGFBP5 CLIC4 H3-3A MATN2 CAV1 DES SLC40A1 KRT17 KRT13 CLK1 HSPB1 FOSB TMSB10 MYL12A AOC3 ACTB FSTL1 UBC PKM PRKAR1A LY6G5B
CCNI TGM2 NXF1 CALD1 RAB7A SMTN SPARC ALDH1A1 TMED10 IGHA1 NR4A1 CYBRD1 IGLC1 MYLK ASS1 VCL ZFP36L1 HSP90B1 HLA-DRB1 FN1 C1S CCDC39 HMGN1 WSB1 TPM2
GAPDH OGN RPL13A ADAM33 HIF1A CCN2 EHD2 ACTG1 ACTG2 SERP1 RNF213 SEPTIN7 SEPTIN2 LDHA SRSF5 EIF4A1 VIM CD44 HLA-DRA SAT1 MYH11 A2M HNRNPA2B1 SPARCL1 GSN
PGA3 PPP1CB DDX17 DDX3X HNRNPDL MASP1 RPS3 RPS2 RPSA COL3A1 SLC2A3 ACTA2 MGAT4B BGN STAT1 ALDOA CAVIN1 ITGA5 ITGAD HOXA10 TAGLN NPC2 PHAX FKBP1A PCNP
ILF2 LAMB2 SAMD4B XRCC6 NUP188 HLA-A ZNF410 ACTN4 GDI1 SYNCRIP AZIN1 TUBA1C EXOSC10 CALU NFYC RGS5 STIP1 NCOA4 HNRNPAB HNRNPA3 HNRNPA1 CTSK GLUL ACOT13 SIGLEC14
SYNPO2 YWHAH PLD3 RPSA2 PPIB NAA50 SRSF11 SNRNP200 HERC2 MAP4 XBP1 TUG1 CRISPLD2 FDFT1 COL1A2 EPCAM COL6A1 COL6A2 TGFB1I1 DDX24 DST DSP CAPZA2 NFATC4 FOS
KRT6A SOD1 ANP32B NASP RIC8A TMBIM1 WDR1 CBX3 CDH13 CKAP2 HNRNPM HNRNPC SERINC1 HSPG2 RPL8 RPL9 TMEM69 IGHG1 ITM2B KLF6 PHGDH HBP1 HSPA1B LAPTM4A ESYT1
S100A11 S100A10 EHF PSMD8 COPS7B B2M IGFBP1 IGFBP4 SRRM2 MFGE8 CSNK1A1 RAP1B ATP5F1A LMNA BDH2 STAT6 KRT7 KRT5 SPTBN1 ATP5F1B KRT19 TM9SF3 FUS HSPB7 PEDS1
ACTR1A MYL12B NAP1L1 KANK2 IFI16 SUN1 NRBP1 MMP2 JUN WARS1 CTNND1 NPAS2 CASC3 AQP1 LAMP2 ASAH1 NONO CD81 TICAM2 SEC31A TKT MFN2 AKAP8L PSMA5 NCKAP1
GSTP1 SDHA EIF3L DNAJB1 DNAJB6 ANXA5 ANXA7 ANXA6 VPS35 PXN THY1 HYOU1 DEPP1 KLHL21 CHRDL1 COPB2 CTDSP2 SPINT2 PLS3 XPO1 CIRBP PRDX3 MMRN2 RHOA ENG
SETD7 TLN1 RNASE9 TOMM20 FGF2 SDC2 RBM39 TPP1 MYL9 YME1L1 GORASP2 API5 TTC3 ADH5 STOML2 ACTR3 CDKN1C S100A6 SEC24D RPS3A MAGED1 TRIM44 CD63 PAEP CSNK1D
PARP10 TPM4 TPM1 SLC3A2 HPGD TACC2 ATF4 AMD1 FGFR1 MARCKSL1 RBM6 RBM5 FBLN5 CORO1C CCT2 CCT3 CCT7 ASPN CTNNB1 PGAM1 ADH1B HLA-DPB1 EIF5A TUBB6 OLFM4
PNISR KTN1 MT-ATP8 PSMC6 LASP1 MDH1 SRP14 RAB1A SON UGP2 CD164 DDX41 CROCC PRMT1 NEK10 CELF1 DDB1 MTDH EPAS1 LMAN2 SNORA29 NPM1 ADAMTS1 RPL41 SEPTIN9
ST13 SPOCK1 ZC3H11A BCAR1 COL4A2 COL4A1 MBNL1 NDRG2 SRSF1 TMA7 NUCLEOLIN GUK1 AHNAK RPL36A ZRANB2 CLTC SNRPN ATP6AP1 RBBP4 NARS1 OAS3 GNAI2 GNAI3 IFIT1 ISG15
EIF4A2 C5orf58 AMY1C RAB11A IRF1 PARK7 COL1A1 CD46 ARGLU1 GAS6 HSP90AB1 POLR2A POLR2B SUMO2 RNF40 ACP2 RPL10 RPL13 TBL1XR1 IVNS1ABP ADAR ESR1 C1QL3 STK25 PSME2
CASP14 ATP2B4 C3 C7 NUCB1 ARPC2 CDC50A COPA PALLD IQGAP1 CCN1 SERPINA1 DSTN HSPA8 TMEM43 GPCPD1 RPS4X SLC25A6 RPS7 RPS6 NEURL1 CCNL2 MCRIP2 FMOD IK
ELOVL5 TPT1 MYH9 CAPN2 TBC1D3P2 PARVA YAP1 LRRC75A YPEL5 SND1 GBP2 GBP1 UBE2Q2 CRTAP CFI VMP1 ERGIC1 CHMP3 RPL36AL JPT1 LPCAT3 SEC61A1 DDIT4 GOLGA8A ATP5F1C
BTG1 PSMB4 PSMB1 LMBR1L VPS13D RPL12 NBL1 SMPD4 SORBS1 BCLAF1 RPL18A EPB41L2 BOC CDC37 DYNC1I2 MGP JPT2 CDC42EP3 ABI1 TIMP1 MEIS1 FTL BACC1 ELP2 KLHDC3
MMS19 GLIPR2 GLIPR1 RASA3 ACTN1 EZR SUPV3L1 PDXK LGMN KCTD10 TUBA1A STOM PSMD13 RTF2 MOB4 CALR DHX29 PPA1 DCN ARCN1 TLE5 INTS11 LYPD3 CALCOCO1 CALCOCO2
RGS2 MRPS6 CAB39 SMARCC2 SMARCC1 YBX1 UBA52 NID1 HNRNPA0 HSPD1 TPI1 CTSB CTSC AFF4 PDPN UBA2 PHF23 GNS USP10 UBAC2 SUPT5H FXR1 NUDC NRP1 DYNLT1
CNBP YWHAQ YWHAG YWHAE PPIE PPIA TXNL1 SRSF10 RWDD2B DCTN1 MXRA8 ITGB2 ITGB4 MAP3K20 C1QBP HNRNPL GOLGB1 ANTXR1 ANTXR2 PDHB UBTF RELA UBE2R2 COPS5 UGDH
DYNLL1 GPS1 SFRP4 WAPL PCM1 DNPEP MAPK1IP1L ZNF83 TRPC4AP RPL37A AP2B1 OCIAD1 CHERP KRT6C AEBP1 MAPK1 ANP32E COX6C OGT RPS24 RPS25 RPS23 RPS20 RPS21 RPS29
PREB TMBIM6 GLG1 ENTPD1 TMSB4X CCDC25 PRMT2 HSD17B4 CBX5 ERCC3 PFKP SSR1 SSR2 SSR3 CDH11 CKAP5 HNRNPK HNRNPD CD55 CD59 CD99L2 GARS1 NAXD SH3BGRL SERINC3
NPTN ELAPOR1 OAZ1 EEF1D RPL6 RPL5 SCD ITM2C RPL7 CAMK2G ZSCAN18 WDR46 C5orf24 WFDC2 KLF3 MTREX DNAJC10 EDF1 HARS1 NOP53 DGCR2 MTFR1 SCFD1 MEN1 NR2C2AP
GPBP1 UHRF2 FHL1 GATAD2A SPOP PIH1D1 KLHL9 UBL5 KCNMA1 FLNA HDAC1 HDAC2 HDAC7 RARG DDX60 COL18A1 UBE2L6 PLAT ZC3H18 XPC PSAP PNN SYPL1 RFX5 APP
IGFBP2 IGFBP3 IGFBP7 TXNIP OCRL DYNC1LI2 PLSCR1 SPG7 CUX1 LDLR SULF1 KRT1 KRT8 CHMP2B PHC2 H2AZ2 MACROH2A1 H2AZ1 POLDIP3 UBE2D2 EDNRA RNF19A ACADVL SARNP PITPNA
LMNB2 MRPS22 MANEA ATP5ME ATP5PO CPM KRT18 NBPF1 TM9SF2 CMTM2 CMTM6 SMARCE1 ELN HSF1 KPNA6 B4GALT4 ZMYND11 PBXIP1 TAF7 PSMA3 PDCD4 KARS1 ATP5IF1 TMEM59 MGST2
VAPA WDR77 AIDA TRIM28 GNPAT ATXN10 NAP1L4 CANX TWF1 USO1 PTGDS TBCD SKP1 LPAR3 ERP29 TIMP3 TIMP2 DDX5 DDX1 HLA-C SLC7A5 PAQR3 ACAD11 CMPK1 PLOD1
PAPPA AP1S2 PELO FUT6 ATP5MF SF1 DDX39A PAFAH1B1 NAE1 MGAT1 SHMT2 SUPT7L JUP UBB AKR1A1 DAZAP2 PUM1 APOL1 OGA H3-4 ATP6V0C COL5A2 COL5A1 RPRD1A RPRD1B
PARP1 PIK3R1 NCAM1 REEP5 ARL6IP5 NUP133 SYTL4 FAM182B SVIL PTPN2 BTF3 GPNMB PSMA2 PSMA1 UBR4 CCNC LRIG1 PIAS3 SDHC CAPZB AHSA1 HMGB2 HMGB1 EIF3H EIF3K
EIF3M EIF3E GRSF1 RBM8A TMSB15A ANXA2 ANXA4 RPL35A PPP1R12A PPP1R12B MMP14 MMP10 MMP11 PFN1 GATC GNB1 SYMPK PPP6R3 NPEPPS HNRNPH1 HNRNPH3 PAIP2 PAPSS1 TXN TCF12
UROD LMCD1 NUDT21 SPIN1 LPP JAM3 ZFP36 COPB1 TMEM87A MAP4K4 XPO5 MSL1 MED1 RUSF1 PRDX6 PRDX1 ZFX IFI27 CD34 SEC16A ACAD9 DEF8 SORD CEBPD FXYD6
RHOC RHOB KMT5C HIGD1A NR2F2 ELL3 CTTN EIF2S3 MICB ECHS1 LTBR MAP3K7 SETD5 TP53 WAC TMEM167B PITRM1 CCDC80 TOP2B SNRNP70 RPL37 NUMA1 RPL31 CNDP2 ENC1
VEGFA BSDC1 EXOC3 EXOC7 RAMP1 CENPT NET1 DHX38 KANSL3 P4HB C6orf89 GABARAP HIC1 SPON2 SPON1 ILRUN MYL6 STK38 ATP5MC2 PSMF1 TCEAL4 GRN RETREG3 HMG20A HMG20B
DPYSL3 HLA-DPA1 PBX1 TUBG1 LGALS3 LGALS1 TAX1BP1 ZFAND5 EIF1AX CAPS IL6ST DDX23 NT5E GNAS H2BC21 C1R GPR107 ACTR2 NAPG LARP7 ATMIN TMEM123 S100A9 EIF1 GNG10
GNG12 COPZ1 LUM STX7 TFRC PLK2 MAGED2 NRDC PFDN5 HMGN4 HMGN2 MX1 CRIP2 CPSF6 NISCH MDM2 WWTR1 DCP1A SERPINF1 PARP14 SPP1 RAB2A CD74 LEFTY2 SHISA5
LHFPL7 TGFBR2 YKT6 KAT7 PNRC2 MS4A14 MBTPS1 EIF4G2 CD151 TACC1 MKI67 RPL38 RPL39 RPL36 RPL34 RPL35 RPL32 RPL30 PLPP3 PPWD1 BHLHE40 RPL23A BSG EPS8 TSC22D1
CD2BP2 RGL2 PPP1R8 UBE2H UBE2K UBE2N COXFA4 ANKRD10 HAUS4 MYD88 ARHGEF12 SCAF8 HEXA RBMX FBLN1 ALYREF TRAM1 VAMP3 PLEKHB2 SEC13 CORO1A YWHAZ PLXNB2 SIRT2 SLC20A1
MFAP4 CCT5 LBR LBH SNX3 SNX1 RPL27A FABP5 SELENOW HMGA1 MLEC CNN1 CNN3 LRPPRC HEXIM1 TNC MSN NCBP2 AP3D1 FAM156A PRL DLD RPLP2 RPLP1 RPLP0
SLC16A1 PAX8 ZNF106 PEX19 CALN1 MUC5B NCOR1 TES LRRC59 AP1M1 OSBPL8 PSMC2 SAP30L LUC7L3 LUC7L2 MATR3 ATG13 MCM7 MCM5 SQSTM1 OSR2 PDZD9 LIMA1 GBF1 LAMC1
AKT1 G3BP2 C4A PDLIM5 PDLIM7 PDLIM1 PDLIM3 CAPNS1 C11orf58 TM4SF1 SLC25A3 RTN4 KPNB1 RAMAC ATXN7L3 RAB18 RAB14 SUZ12 LMAN2L TMEM248 SEC23A SCOC SLMAP EHD1 PDIA4
DDX42 TXNDC5 RBPJ GCDH PLIN3 MOV10 RAB5IF IKBKB GNL3 GNL2 GNL1 H1-0 CLU CHAMP1 LMAN1 PRPF31 ZNF205 IDH1 RPS15A QARS IFITM3 IFITM1 TRO BNIP2 AKAP13
IMPDH2 QRICH1 CDH1 KEAP1 CUL4A CUL4B ENAH MED24 SARAF KDELR2 YTHDC1 CSRP1 ATP6V1H RBM17 MVP NFE2L2 NFE2L1 SRMS CD99 CD9 GOLGA7 PTMS TRAP1 ZNF287 UPK3B
LDHB CFL2 CFL1 DNM1L SERPINH1 COX4I1 ATP6V0E1 SIX1 KHDRBS1 GJA1 SMOC2 SRSF7 SRSF6 SF3B3 AKAP1 DNAJC8 PMPCB PMPCA ATP5MG NCSTN ARHGDIA SMPDL3A FRMD6 VPS45 PPP1R15A
NDUFS5 CLTA PCOLCE SNRPC EEF2 IFITM2 GTF3C2 ATP6AP2 TENT4A PPP2R5C CAPN10 COX7C THUMPD1 AFDN LRFN4 UBAP1 RPS13 RPS12 RPS11 RPS10 RPS17 RPS16 RPS15 RPS14 RPS19
PTPRF IFT20 MAP1LC3B EIF4A3 LTBP4 RAB11B MRFAP1 GUSB FOSL2 IDH3A CCNG1 AP2M1 PIK3CA PPP4C CSDE1 ARF1 ARF6 CD47 TBL1X SUB1 SMARCA5 COL6A3 CKB MRPL3 SLPI
PTP4A2 IGLJ3 ANKHD1 CXCL12 MIR1244-1 CDK9 PRKCA RPL15 RPL11 RPL18 RPL19 TOP3A ILK MORF4L2 CENPB UBXN4 ADGRG1 ECI2 ERRFI1 MIF SF3A1 SF3A3 RANBP2 PODXL MC1R
C12orf57 FAU RSRP1 OAT PCBP2 PCBP1 TRMT1 TMEM183A RASAL2 SLC11A2 PSME1 TAGLN2 CLSTN1 XRN2 PABPC1 CTNNBL1 IDE POLD1 ID1 SERBP1 SH2B1 MRPL37 RBM42 PPM1G ADI1
CS CP SH3D19 ZYX ARPC3 PGRMC1 STARD7 TRIP12 COPE RAI14 SFPQ DAD1 NPIPB3 RBPMS FYTTD1 TNPO1 LTF GYG1 RPL7L1 CST3 CYCS PICALM TBC1D1 RPS27A TAF15
MDK LAMA4 SRP72 BST2 SERPING1 TSPAN6 THBS1 GOLM1 HSP90AA1 SCP2 ARMC5 PDCD6IP HSPA9 TMEM263 SHROOM3 ASB2 SEPHS2 PRELID3B VASP KIF5B RPS5 VDAC3 VDAC1 RPS9 RPS8
RPL29 RPL28 RPL27 RPL26 RPL21 RPL23 RPL22 ACSL5 GTF2I F11R CCNL1 SF3B1 ADD3 ADD1 JADE2 STMN1 BCAM DUSP6 DUSP1 DUSP3 CNP RHCG PDS5A PDS5B HTRA1
LDB2 VGLL4 PIP5K1A TIA1 APLP2 CAPN1 PRRC2A C1GALT1 FKBP4 FKBP5 FKBP8 MAN2C1 GPX3 GPX4 MCFD2 EIF4E EIF4B RPL10A BLCAP MYO5B COA8 STAT3 GIPC1 NFIB VCAN

Gene list: uterus
An organ of the female mammal for containing and usually for nourishing the young during development previous to birth. (BRENDA Tissue and Enzyme Source Ontology, BTO_0001424)
